PMC6935105-40170 2019 206 MOESM9 ESM.xlsx-HIF2 Down VENN-605 Elements Included Exclusively In List 1
Homo sapiens, Enrichr library Rummagene signatures

Study: PMC6935105
Set type: gene sets mined from supplementary tables of open-access papers
Resource: https://rummagene.com/

Labelled down (604):
CPEB2, TAB1, DDX42, DNAJC30, TIMM22, TMEM45A, NENF, JMJD6, IL10RB, PJVK, TRIM33, TMSB10, RAB6C, XYLB, CARMIL1, RSBN1, NPPB, SEC61B, ACBD6, CLK3, NUDT18, TBC1D32, C2CD3, CEP85, BLOC1S4,
CLCN6, MTHFR, IFT172, LMLN, RELA, ZNF770, SIK2, MAP3K2, ENDOD1, PFKFB4, ZBTB1, RELT, COQ9, ATP13A2, EIF4A1, MFGE8, CENPP, AZI2, HOXD11, AKAP10, LPIN2, PGLS, ZCCHC8, SERTAD1, DUSP1,
ELOVL1, KDM7A, LAMTOR5, MRPL40, SRSF4, TMPPE, CLCN2, SMYD3, ESCO1, NEMP2, TMEM18, UFSP2, MIOS, TSNAX, BHLHE40, FOXK2, QSOX2, ZNF341, FKBP14, NADSYN1, MAK, GTF2IRD2B, PARP6, FEZ2, PCMT1,
NCOA3, TNIP1, MKLN1, RUSF1, ZCWPW2, CYP20A1, EOLA2, OXSM, METAP1D, MOB4, NCOA6, IKZF2, USP32, PPIL2, TXNL1, UBE2K, RAB6D, THBS3, MXD4, EMSY, PTP4A2, PTCH1, TRIM58, MIF, EFEMP2,
KRABD3, CTDP1, DNAI1, HOXD13, TFF3, BLOC1S3, MAPRE3, TMEM14C, TMEM214, HM13, SMYD2, NMNAT1, MLH3, TAL1, CNST, FTH1, PLEKHA8P1, MAP2K1, GDPD5, ZFYVE9, ABCC5, TBL2, CDKN1C, CDC73, SDCBP,
GNB1L, GTF2IRD2, ZBTB35, AGL, PPP1R12B, TENT4A, WASF2, PPARGC1B, CAPZA2, TMEM14EP, KDM3A, PDIK1L, PGBD1, ALG9, ACVR1, DLG1, LRRC37A3, ZBTB25, EIF4A3, OPN3, PGRMC1, H4C12, TMX1, SEC61G, SEMA7A,
ENTPD4, ORMDL1, TBC1D9B, ZNF561, GPR180, POM121, NCAPG, HILPDA, CORO1C, ATP10D, SLC25A40, CCDC107, PRICKLE3, SDF4, LDHA, AGPAT5, HECTD1, MCM3AP, VPS37C, B3GALT6, MAP1LC3B, CDKN2C, GTPBP2, HBP1, YBEY,
ERO1A, UBC, SNX2, IPO13, BTAF1, NUP43, UGDH, LCOR, PDK3, SLTM, CFDP1, LZTR1, SRSF3, LYSMD3, GAL3ST3, NSMCE3, SRBD1, TPI1, KCNK6, SPG21, MSH3, VDAC2, SNAPC3, POM121B, KHDRBS1,
PPP4R3B, RBPJ, YPEL1, ACOT6, USP48, GNL2, TMEM14B, H6PD, REPIN1, SNX27, ZNF653, BNIP3L, MRPS15, JUND, TPGS2, RAB6A, KDM4A, ALG2, SMAP1, FBXO21, PGBD2, ERAP1, HOXD12, P4HA1, ALDOC,
NUP58, SLC12A6, ABCB10, JUN, H4C15, CTDSP1, HEYL, MALT1, NDUFC2, XRRA1, NIPAL3, KANSL1L, HOXD10, MACO1, KMT2E, BTG1, EPN1, NUP42, TFRC, XYLT2, RNF103, ESYT2, SPOPL, TRMU, COQ6,
NCKIPSD, ZKSCAN2, PRKRA, CDON, ACSF3, MAN2C1, H4C9, KXD1, SNX14, DUSP12, MRPL45, ASH2L, MAP3K4, IBA57, CDK11B, ZNF266, DDX50, HNRNPUL2, IFNGR1, CHAF1A, NPHP3, CTNNB1, PFKFB3, LRRC37A, PPP1CB,
PPP1R11, GPN3, TRIT1, SLC16A3, KDM5B, SMARCC1, CNPY3, TRAPPC6A, NNT, SLC35E1, PPP2R5E, WDR26, POR, SDHAF1, MGRN1, KLHL22, B3GALNT2, USP3, USP6, RYBP, KAT6B, ATP11B, GPAT4, BTBD1, CLDN6,
ZNF280B, H2AC4, HDAC3, HEMK1, SMIM13, SYAP1, EDEM1, H4C2, TMEM64, DDI2, RPL14, KCTD3, KCTD11, SCAP, CREB3L2, MAP1LC3B2, SPCS2, MCCC1, TARDBP, CAPN7, IPPK, SNAP29, RBX1, AGRN, LASP1,
TMEM87B, LIX1L, ZNF326, TXN, GPT2, CCNT1, TOMM20, TTC21B, PDAP1, GTF2I, KIFC1, RHEBL1, UNC119B, EMP3, IL17RA, AFF4, AHCYL1, PARP16, TMEM50B, PGK1, REL, ANKRD37, TLCD3A, OSTF1, DOT1L,
SAYSD1, NOD2, SH3GL1, MINDY2, PLCD1, USP28, PLEKHA8, REEP3, JADE1, CYC1, GGACT, RBM43, ING2, LRRC37B, KPNB1, ZBTB37, OST4, RO60, POM121C, COXFA4, MKRN4P, CNIH1, SNAPIN, ARRDC3, H4C6,
FAM162A, SIDT2, NMRK1, DUSP5, CDC42EP3, INSIG1, ASXL2, DDHD2, RNF187, BCL3, OSTM1, THOC6, DBF4, CCSAP, KDSR, NOL3, NARF, VCL, STARD4, MPI, DHCR24, DRAM1, AIFM2, FAM168B, MIMS1,
XPNPEP1, LTN1, ANKRD11, RNMT, NDC1, ZNF562, DDX41, NCLN, CUTA, GCLC, CRKL, PDIA6, SLC6A6, TET2, PAFAH2, AAGAB, NDUFC2-KCTD14, ATP5PO, LZIC, RAD18, CAPZB, SMIM11, UPP2, ANKRD12, LNPK,
POFUT4, PC, P4HB, LIMD1, FRG1, MAST2, TMEM14DP, BCKDHA, H4C16, RPS3, SMARCAD1, TXNDC11, EOLA1, DYRK1B, ZNF318, TRIM39, PDIA3, DARS1, ATG10, UNK, SERTAD2, AGGF1, DPH7, FAF1, CABIN1,
MKRN1, SF3B2, ZNF354B, WSB1, BMPR2, RNASET2, ANKLE2, MAD2L1BP, UBE2Z, GUK1, CAPN15, TRIB2, PPP1R3B, PTGFRN, MLXIP, XXYLT1, UBE2V2, ARHGAP12, H4C11, YEATS2, ALG6, ODAD1, PBRM1, FGGY, LRRC8D,
TMEM95, PKD1, KIFBP, USP37, CDK11A, LGALS1, H4C5, GLB1, BUD31, TCF15, PPP1R21, ZNF292, UBA6, ENO2, STX7, WDR45B, FRS3, BRK1, CAPN2, EVX2, RHOT1, SKIL, HIPK3, ZNF557, MACIR,
STMP1, STAU1, SYNGAP1, TAOK1, PRKRIP1, PTDSS1, EEFSEC, ADD1, HIRA, KDM4C, SYPL1, NFIL3, BCL10, PDXK, ARB2A, VKORC1, AK4, NOL8, HELZ, DRAP1, TMEM179B, PDHX, FEM1C, PPP2R5B, FKBP9,
TSPAN14, SZT2, MTFP1, NCOA5, ALKBH5, RAVER1, DDIT4, GBE1, LEP, WWOX, H4C3, TEX14, DENND4B, ZNF558, PDXP, RPS8, AKAP9, NDUFB7, SLC2A1, IRF2BP1, LRRC37A2, AK4P3, GAN, PI4KA, TENT4B,
TMEM250, PFKL, ZNF880, CATSPERD, MAFF, EXOSC5, SNX3, GET1, WRNIP1, EPS15L1, H2AC8, RFESD, SAP30, PEX5, GAPDH, CNOT2, MSL3, SH3GLB1, MRNIP, PDCD6IP, FXN, NRF1, KLHL36, CSRNP1, CBX8,
GPR107, NIT2, PSMA1, MEF2D, H4C13, MAPK7, MTR, CUL9, INSIG2, CYB5R4, H4C14, H4C1, GATA6, PLIN2, PPP1R3G, PDK1, TRMO, TGFBR1, H4C8, METTL23, PPM1F, H4C4, POLD2, PPME1, PRPF6,
ASL, KDM4B, TMEM248, ARL5A
